negative regulation of pyroptotic inflammatory response
Homo sapiens, Gene Ontology annotations

Any process that decreases the frequency, rate or extent of a pyroptotic inflammatory response.

Identifier: GO:0160028
Parent terms: is a negative regulation of inflammatory response
Regulates: negatively regulates pyroptotic inflammatory response
Aspect: biological process
Evidence codes: IMP mutant phenotype

Genes annotated directly (1):
- MIR223 (microRNA 223): involved in, IMP (occurs in macrophage; part of cellular response to lipopolysaccharide) PMID:34637033
